GO term: phosphoadenylyl-sulfate reductase (thioredoxin) activity
Species: Candida albicans SC5314
Database: Gene Ontology annotations
Description: Catalysis of the reaction: adenosine 3',5'-diphosphate + H+ + sulfite + thioredoxin disulfide = 3'-phospho-5'-adenylyl sulfate + thioredoxin. Thioredoxin disulfide is the oxidized form of thioredoxin; 3'-phosphoadenosine 5'-phosphosulfate is also known as PAPS.
Identifier: GO:0004604
Synonyms: phosphoadenylyl-sulphate reductase (thioredoxin) activity
Parent terms: is a oxidoreductase activity, acting on a sulfur group of donors, disulfide as acceptor
Aspect: molecular function
Evidence codes: IBA biological aspect of ancestor

Genes annotated directly (1):
- MET16 (phosphoadenylyl-sulfate reductase (thioredoxin)): enables, IBA
